Transcription factor: ZNF512B (zinc finger protein 512B)
Species: Homo sapiens
Database: TFLink, small- and large-scale evidence

Targets (193):
PFKP SYMPK RAB7A THAP4 ZNF253 NR2F1 SMAP2 TM4SF1 ETS2 ZNF581 TMEM68 CSTB IRX4 SPATS2L KLHL22 MAGI1 SMARCD2 BBX IQGAP2 GRK6 PRKCA RPS19 CELF4 SMAD3 NOVA1
DICER1 PHLDB1 HOXD11 PITX3 PGAP1 TP53INP1 SEMA4D RPL5 C19orf47 CAMK2N1 NDUFAF6 NME2 NPR3 BTN2A2 FAM107B GPC6 SMG1 TBC1D30 TSC22D4 PLD3 ZNF580 GPR78 KCNG1 FOXP2 ARFRP1
SMG7 KNSTRN POLR2A CATSPERG TRAPPC9 BUD23 DTWD1 ZNF350 GDF11 UFSP1 DHRS13 AMPD3 SSBP2 MACROD1 BTN2A1 PRDM6 PRKCE NOTCH2NLA CXXC1 CLBA1 DNAAF11 RNFT2 CALM1 CALM2 AXIN2
ZCCHC24 AMD1 TCP11L1 ATL2 TSHZ2 TGFB3 HUS1 C2orf42 TUBB8 NDC80 ZMIZ1 F12 GPR158 ZBTB4 MECOM APBB3 MEIS2 NDUFS3 ZBTB10 SELL TBKBP1 SNX16 STX18 MLH3 GATA3
BRINP3 COL6A3 ZFPM2 METTL4 ARHGEF5 SMAD5 FAM241B ZGPAT PPP5D1P LAPTM4B FAM204A SLC25A6 ZNF512B KRTAP1-3 FAM227B GAD1 ZNF114 FAM217B NECTIN2 ONECUT1 ARRB1 CHRAC1 RGS9 NKD2 SEMA3A
KLF6 DPYSL3 FGF13 OTUD1 FAM133B FOXI1 RUBCNL ARHGAP11B TENM4 GFI1B FGD3 PKM CALM3 GNAS TPST1 ODAD2 PCNX2 BCL7A ERN1 CLMN ERICH6 SOX6 NOX5 KMT5B STAU1
CDC42EP4 ASPHD2 PLEKHA4 LRRC14B FST CBR4 CNOT6 BCL11B LRP6 BRD7 TG TRPS1 DDX55 ACO1 SLC16A5 ADAMTS9 SHOX2 KBTBD4 FIGN SYCP2 ANTXR1 NR1D2 ARHGAP5 CATSPERE SLC35A4
VSTM2A TFAP2A ATG4B ISLR2 MMD MMP16 PHF21A ARID2 SH3BP5L PAWR CACNA1A PREX1 SDC2 VEZT SCARB1 TOB1 HRK DHPS
